# orofaciodigital syndrome XIV

Organism: Drosophila melanogaster
Source: Alliance of Genome Resources disease annotations
Evidence codes: IEA electronic annotation

An orofaciodigital syndrome that is characterized by severe microcephaly, trigonocephaly, severe intellectual disability and micropenis, in addition to oral, facial and digital malformations (gingival frenulae, lingual hamartomas, cleft/lobulated tongue, cleft palate, telecanthus, up-slanting palpebral fissures, microretrognathia, postaxial polydactyly of hands and duplication of hallux) that has material basis in homozygous or compound heterozygous mutation in the C2CD3 gene on chromosome 11q13.

Associated genes (1):
- CG32425 (uncharacterized protein): implicated via orthology, IEA based on C2CD3 (Hsa)

Identifier: DOID:0060958
Synonyms: C2CD3-RELATED CONDITION; C2CD3-RELATED DISORDERS; OFD14; orofaciodigital syndrome 14; OROFACIODIGITAL SYNDROME TYPE 14
Parent terms: is a autosomal recessive disease; is a orofaciodigital syndrome
